Gene list: Loin pain hematuria syndrome
Species: Homo sapiens
Database: Enrichr library Rare Diseases AutoRIF Gene Lists
Set type: genes associated with a disease
Resource: https://amp.pharm.mssm.edu/geneshot/

Genes (16):
ACE, ACTA2, BCR, C3, CD34, CD99, COIL, CTSA, EGFR, ITCH, MEST, MOS, MSN, PGF, POLE, REN
